Organism: Mus musculus
Source: Gene Ontology annotations
Aspect: cellular component
Evidence codes: IBA biological aspect of ancestor; IEA electronic annotation; IMP mutant phenotype; ISO sequence orthology; ISS sequence or structural similarity; NAS non-traceable author statement

Genes annotated directly (8):
- Bak1 (BCL2-antagonist/killer 1): part of, IEA; ISO
- Bax (BCL2-associated X protein): part of, ISS; IEA; ISO
- Bcl2l1 (BCL2-like 1): part of, IEA; ISO
- Bcl2l11 (BCL2 like 11): part of, IMP PMID:16645638; IEA; ISO
- Bcl2l2 (BCL2-like 2): part of, IEA; ISO
- Bik (BCL2-interacting killer): part of, IBA; ISO
- Mcl1 (myeloid cell leukemia sequence 1): part of, NAS PMID:18589438; IEA; ISO
- Pmaip1 (phorbol-12-myristate-13-acetate-induced protein 1): part of, NAS PMID:18589438; ISO

Further genes annotated to more specific terms (2):
Bad, Bcl2

GO term: Bcl-2 family protein complex
A protein complex that consists of members of the Bcl-2 family of anti- and proapoptotic regulators. Bcl-2 proteins respond to cues from various forms of intracellular stress, such as DNA damage or cytokine deprivation, and interact with opposing family members to determine whether or not the caspase proteolytic cascade should be unleashed.
Identifier: GO:0097136
Parent terms: is a protein-containing complex
Child terms with annotated genes: BAD-BCL-2 complex (2); BIM-BCL-xl complex (1); BIM-BCL-2 complex (1); BAX complex (1); BAK complex (2); BCL-2 complex (1)
